# Oleanolic Acid

Organism: Homo sapiens
Source: Harmonizome dataset CTD Gene-Chemical Interactions
Set type: chemical
Association: gene-chemical associations by manual literature curation
Measurement: association by literature curation

A pentacyclic triterpenoid that is olean-12-en-28-oic acid substituted by a beta-hydroxy group at position 3. (Chemical Entities of Biological Interest Ontology, CHEBI_37659)

Genes (42):
PTEN, GSR, HDAC1, IRS1, PRDX1, TNF, CCND1, INS, GHRL, MAPK1, CASP8, HMGB1, CYP1A2, MET, TOP2A, CYP3A4, MT2A, SLC51B, GNAS, AGER, NQO1, CAT, CYP8B1, GPT, SOD1,
TOP1, MT1A, CXCL2, GCLC, CYP7A1, NFE2L2, MAPK3, VCAM1, ICAM1, SLC10A1, SELE, LEP, CYP2E1, HMOX1, CASP3, GPBAR1, ABCB11

Link: http://ctdbase.org/detail.go?type=chem&acc=D009828
